# chylomicron

Organism: Xenopus tropicalis
Source: Gene Ontology annotations
Aspect: cellular component
Evidence codes: IBA biological aspect of ancestor; IEA electronic annotation

A large lipoprotein particle (diameter 75-1200 nm) composed of a central core of triglycerides and cholesterol surrounded by a protein-phospholipid coating. The proteins include one molecule of apolipoprotein B-48 and may include a variety of apolipoproteins, including APOAs, APOCs and APOE. Chylomicrons are found in blood or lymph and carry lipids from the intestines into other body tissues.

Genes annotated directly (3):
- apoc2 (apolipoprotein C-II): part of, IEA
- apov1 (apovitellenin 1 gene 1): part of, IEA
- apov1.2 (apovitellenin 1 gene 2): part of, IEA

Genes annotated directly: part of, IBA (4):
apoa1, apoa4, apoa5, apoe

Further genes annotated to more specific terms (1):
- apob (apolipoprotein B)

Identifier: GO:0042627
Parent terms: is a plasma lipoprotein particle
Child terms with annotated genes: mature chylomicron (1)
